Cell type: Neuron, Retina, Retinoblastoma
Species: Homo sapiens
Database: CellMarker 2.0
Cell Ontology: CL:0000540
Papers: Human embryonic stem cell-derived organoid retinoblastoma reveals a cancerous origin. Proceedings of the National Academy of Sciences of the United States of America 2020 (PMID 33318192)
Tissue: Retina
Condition: Retinoblastoma

Marker genes (1):
- RB1 (RB transcriptional corepressor 1): review (PMID 33318192)
